Organism: Gallus gallus
Source: Gene Ontology annotations
Aspect: biological process
Evidence codes: IEA electronic annotation

Genes annotated directly (1):
- TMBIM1 (transmembrane BAX inhibitor motif containing 1): involved in, IEA

GO term: negative regulation of Fas signaling pathway
Any process that stops, prevents or reduces the frequency, rate or extent of Fas signaling pathway.
Identifier: GO:1902045
Synonyms: down regulation of Apo-1 signaling pathway; down regulation of CD95 signaling pathway; down regulation of Fas receptor signaling pathway; down regulation of Fas signaling pathway; down regulation of FasR signaling pathway; down-regulation of Apo-1 signaling pathway
Parent terms: is a negative regulation of signal transduction; is a regulation of Fas signaling pathway
Regulates: negatively regulates Fas signaling pathway
